zinc ion sensor activity
Candida dubliniensis CD36, Gene Ontology annotations

Binding to and responding, e.g. by conformational change, to changes in the cellular level of zinc.

Identifier: GO:0106219
Parent terms: is a metal ion sensor activity
Aspect: molecular function
Evidence codes: IEA electronic annotation

Genes annotated directly (1):
- CD36_08280 (alkaline phosphatase): enables, IEA
